Organism: Macaca mulatta
Source: Gene Ontology annotations
Aspect: molecular function
Evidence codes: IBA biological aspect of ancestor; IEA electronic annotation

Genes annotated directly (1):
- RNMT (RNA guanine-7 methyltransferase): enables, IBA; IEA

GO term: mRNA 5'-cap (guanine-N7-)-methyltransferase activity
Catalysis of the reaction: S-adenosyl-L-methionine + G(5')pppR-RNA = S-adenosyl-L-homocysteine + m7G(5')pppR-RNA. m7G(5')pppR-RNA is mRNA containing an N7-methylguanine cap; R may be guanosine or adenosine.
Identifier: GO:0004482
Parent terms: is a N-methyltransferase activity; is a mRNA methyltransferase activity
